# Establishment of Protein Localization to Organelle (GO:0072594)

Organism: Homo sapiens
Source: Enrichr library GO Biological Process 2026
Set type: genes annotated to a Gene Ontology biological process
Resource: http://www.geneontology.org/

Genes (87):
- ADAR (adenosine deaminase RNA specific)
- NPAP1 (nuclear pore associated protein 1)
- NPM1 (nucleophosmin 1)
- LAMP3 (lysosome associated membrane protein 3)
- SPRN (shadow of prion protein)
- KPNA4 (karyopherin subunit alpha 4)
- NUTF2 (nuclear transport factor 2)
- LRSAM1 (leucine rich repeat and sterile alpha motif containing 1)
- NUP88 (nucleoporin 88)
- GPN1 (GPN-loop GTPase 1)
- NUP155 (nucleoporin 155)
- GOLPH3 (golgi phosphoprotein 3)
- NUP98 (nucleoporin 98 and 96 precursor)
- RPAIN (RPA interacting protein)
- GPN3 (GPN-loop GTPase 3)
- IPO5 (importin 5)
- TPR (translocated promoter region, nuclear basket protein)
- KPNB1 (karyopherin subunit beta 1)
- MMP12 (matrix metallopeptidase 12)
- TNPO3 (transportin 3)
- TNPO2 (transportin 2)
- RAB11A (RAB11A, member RAS oncogene family)
- POM121L2 (POM121 transmembrane nucleoporin like 2)
- E2F3 (E2F transcription factor 3)
- POM121C (POM121 transmembrane nucleoporin C)
- MOAP1 (modulator of apoptosis 1)
- PEX19 (peroxisomal biogenesis factor 19)
- IPO11 (importin 11)
- IPO4 (importin 4)
- POM121 (POM121 transmembrane nucleoporin)
- HIKESHI (heat shock protein nuclear import factor hikeshi)
- STK4 (serine/threonine kinase 4)
- NUP153 (nucleoporin 153)
- AKIRIN2 (akirin 2)
- TERT (telomerase reverse transcriptase)
- LAMP5 (lysosome associated membrane protein 5)
- ASF1B (anti-silencing function 1B histone chaperone)
- NUP133 (nucleoporin 133)
- IPO7 (importin 7)
- ASF1A (anti-silencing function 1A histone chaperone)
- NUP85 (nucleoporin 85)
- CD68 (CD68 molecule)
- EIF4ENIF1 (eukaryotic translation initiation factor 4E nuclear import factor 1)
- APPL2 (adaptor protein, phosphotyrosine interacting with PH domain and leucine zipper 2)
- PRICKLE1 (prickle planar cell polarity protein 1)
- PPP1R10 (protein phosphatase 1 regulatory subunit 10)
- NEURL1B (neuralized E3 ubiquitin protein ligase 1B)
- STK3 (serine/threonine kinase 3)
- SYK (spleen associated tyrosine kinase)
- COX18 (cytochrome c oxidase assembly factor COX18)
- LAMP1 (lysosome associated membrane protein 1)
- TSC2 (TSC complex subunit 2)
- RANBP17 (RAN binding protein 17)
- TSPAN17 (tetraspanin 17)
- PHB2 (prohibitin 2)
- FAM53A (family with sequence similarity 53 member A)
- NUP62 (nucleoporin 62)
- MAIP1 (matrix AAA peptidase interacting protein 1)
- ZDHHC15 (zDHHC palmitoyltransferase 15)
- FAM53B (family with sequence similarity 53 member B)
- HEATR3 (HEAT repeat containing 3)
- SEC13 (SEC13 homolog, nuclear pore and COPII component)
- IFT122 (intraflagellar transport 122)
- IPO9 (importin 9)
- CSRP3 (cysteine and glycine rich protein 3)
- NUP188 (nucleoporin 188)
- TSPAN10 (tetraspanin 10)
- NUP93 (nucleoporin 93)
- IPO13 (importin 13)
- STAT3 (signal transducer and activator of transcription 3)
- NUP107 (nucleoporin 107)
- NUP214 (nucleoporin 214)
- GOLPH3L (golgi phosphoprotein 3 like)
- PTTG1IP (PTTG1 interacting protein)
- NUP50 (nucleoporin 50)
- BCL3 (BCL3 transcription coactivator)
- TNPO1 (transportin 1)
- KPNA2 (karyopherin subunit alpha 2)
- IPO8 (importin 8)
- APPL1 (adaptor protein, phosphotyrosine interacting with PH domain and leucine zipper 1)
- NEURL3 (neuralized E3 ubiquitin protein ligase 3)
- RAN (RAN, member RAS oncogene family)
- SIRT6 (sirtuin 6)
- GCKR (glucokinase regulator)
- IL10RA (interleukin 10 receptor subunit alpha)
- RANBP6 (RAN binding protein 6)
- FAM53C (family with sequence similarity 53 member C)
